Organism: Homo sapiens
Source: miEAA, GO Annotations indirect mature

microRNAs (77):
- hsa-miR-1-3p
- hsa-miR-101-3p
- hsa-miR-10b-5p
- hsa-miR-1238-3p
- hsa-miR-124-3p
- hsa-miR-1277-3p
- hsa-miR-128-3p
- hsa-miR-129-5p
- hsa-miR-138-5p
- hsa-miR-139-5p
- hsa-miR-144-3p
- hsa-miR-146a-5p
- hsa-miR-148b-3p
- hsa-miR-181a-5p
- hsa-miR-182-5p
- hsa-miR-183-5p
- hsa-miR-200b-3p
- hsa-miR-200c-3p
- hsa-miR-203a-3p
- hsa-miR-204-5p
- hsa-miR-211-5p
- hsa-miR-218-5p
- hsa-miR-23b-3p
- hsa-miR-24-3p
- hsa-miR-27b-3p
- hsa-miR-296-5p
- hsa-miR-30a-3p
- hsa-miR-30a-5p
- hsa-miR-30b-5p
- hsa-miR-30c-5p
- hsa-miR-30d-5p
- hsa-miR-30e-5p
- hsa-miR-326
- hsa-miR-335-3p
- hsa-miR-34a-5p
- hsa-miR-34b-3p
- hsa-miR-34c-5p
- hsa-miR-363-3p
- hsa-miR-410-3p
- hsa-miR-4287
- hsa-miR-449a
- hsa-miR-4685-3p
- hsa-miR-4691-5p
- hsa-miR-4755-5p
- hsa-miR-4793-5p
- hsa-miR-489-3p
- hsa-miR-497-3p
- hsa-miR-5006-3p
- hsa-miR-506-3p
- hsa-miR-5088-3p
- hsa-miR-515-5p
- hsa-miR-5196-3p
- hsa-miR-519d-5p
- hsa-miR-519e-5p
- hsa-miR-545-3p
- hsa-miR-548ae-3p
- hsa-miR-548ah-3p
- hsa-miR-548aj-3p
- hsa-miR-548am-3p
- hsa-miR-548aq-3p
- hsa-miR-548c-3p
- hsa-miR-548j-3p
- hsa-miR-548x-3p
- hsa-miR-5582-3p
- hsa-miR-5695
- hsa-miR-5701
- hsa-miR-623
- hsa-miR-627-3p
- hsa-miR-630
- hsa-miR-670-3p
- hsa-miR-6749-3p
- hsa-miR-6761-3p
- hsa-miR-6792-3p
- hsa-miR-6832-3p
- hsa-miR-9-5p
- hsa-miR-935
- hsa-miR-96-5p

microRNA set: cell migration involved in endocardial cushion formation (GO:0003273)
